autosomal recessive brain small vessel disease 2B
Rattus norvegicus, Rat Genome Database disease ontology annotations

A brain small vessel disease characterized by the onset of neurologic abnormalities in infancy or the first years of life, including global developmental delay, impaired intellectual development with poor or absent speech, seizures, and spastic quadriplegia that has material basis in homozygous or compound heterozygous mutation in the COL4A2 gene on chromosome 13q34.

Identifier: DOID:0061233
Synonyms: BSVD2B
Parent terms: is a autosomal recessive disease; is a brain small vessel disease
Evidence codes: ISO sequence orthology

Genes annotated directly (1):
- Col4a2 (collagen type IV alpha 2 chain): ISO from OMIM; ISO from ClinVar PMID:28492532
